Structure: larval DO5 motor neuron
Species: Drosophila melanogaster
Database: Alliance of Genome Resources curated wild-type expression
Description: Larval motor neuron that innervates the internal dorsal oblique muscle 5 (DO5), which is found only in larval abdominal segments A1 to A7. It develops from neuroblast NB3-2 (Landgraf et al., 1997; Schmid et al., 1999). Its dendritic arborization occupies the lateral domain of the ventral nerve cord neuropil. It exits the ventral nerve cord via the anterior root of the intersegmental nerve and innervates the DO5 muscle with type Ib boutons (Landgraf et al., 1997; Hoang and Chiba, 2001). These neurons (at least in A1 to A4) die during metamorphosis (Banerjee et al., 2016). Its soma is found in the segment anterior to the muscle it innervates (Kohsaka et al., 2012).
Identifier: FBbt:00110241
Synonyms: A1-7 DO5 motor neuron; MN-DO5; MN20-Ib
Parent terms: is a larval NB3-2 intersegmental nerve anterior root primary motor neuron; is a abdominal segment motor neuron; is a type Ib motor neuron; is a larval internal muscle motor neuron; is a larval dorsal A1-7-innervating ISN motor neuron

Genes expressed here (2):
- exex (extra-extra): (third instar larval stage, in situ reporter) PMID:27168166
- tj (traffic jam): (second instar larval stage, in situ reporter) PMID:31641138; (third instar larval stage, in situ reporter) PMID:31641138; 7 more
